Organism: Homo sapiens
Source: DISEASES (Jensen lab), knowledge channel; confidence from 1 to 5

Genes annotated directly (1):
- MRPL39 (mitochondrial ribosomal protein L39): confidence 4, UniProtKB-KW

Genes annotated directly: confidence 5, MedlinePlus | confidence 4, UniProtKB-KW (19):
COX10 COX15 COXFA4 LRPPRC MT-ATP6 MT-ND2 MT-ND3 MT-ND5 MT-ND6 NARS2 NDUFAF5 NDUFS7 NDUFV1 PDHA1 POLG SCO2 SDHA SURF1 TACO1

Genes annotated directly: confidence 5, MedlinePlus (111):
- BTD (biotinidase)
- MT-ND4L (mitochondrially encoded NADH 4L dehydrogenase)
- TIMM8A (translocase of inner mitochondrial membrane 8A)
- TYMP (thymidine phosphorylase)
- FARS2 (phenylalanyl-tRNA synthetase 2, mitochondrial)
- MT-CO1 (mitochondrially encoded cytochrome c oxidase I)
- COA5 (cytochrome c oxidase assembly factor 5)
- PET117 (PET117 cytochrome c oxidase chaperone)
- PET100 (PET100 cytochrome c oxidase chaperone)
- MT-CYB (mitochondrially encoded cytochrome b)
- COQ7 (coenzyme Q7, hydroxylase)
- COA3 (cytochrome c oxidase assembly factor 3)
- TSFM (Ts translation elongation factor, mitochondrial)
- CYC1 (cytochrome c1)
- BOLA3 (bolA family member 3)
- PDSS1 (decaprenyl diphosphate synthase subunit 1)
- COQ8A (coenzyme Q8A)
- ACAD9 (acyl-CoA dehydrogenase family member 9)
- GFM2 (GTP dependent ribosome recycling factor mitochondrial GFM2)
- NDUFV2 (NADH:ubiquinone oxidoreductase core subunit V2)
- PDSS2 (decaprenyl diphosphate synthase subunit 2)
- SUCLG1 (succinate-CoA ligase GDP/ADP-forming subunit alpha)
- SCO1 (synthesis of cytochrome C oxidase 1)
- COX8A (cytochrome c oxidase subunit 8A)
- COA6 (cytochrome c oxidase assembly factor 6)
- MPV17 (mitochondrial inner membrane protein MPV17)
- SUCLA2 (succinate-CoA ligase ADP-forming subunit beta)
- COQ4 (coenzyme Q4)
- UQCRB (ubiquinol-cytochrome c reductase binding protein)
- TIMMDC1 (translocase of inner mitochondrial membrane domain containing 1)
- NDUFA11 (NADH:ubiquinone oxidoreductase subunit A11)
- IARS2 (isoleucyl-tRNA synthetase 2, mitochondrial)
- NDUFAF2 (NADH:ubiquinone oxidoreductase complex assembly factor 2)
- COX14 (cytochrome c oxidase assembly factor COX14)
- LIPT1 (lipoyltransferase 1)
- PDHB (pyruvate dehydrogenase E1 subunit beta)
- MT-TV (mitochondrially encoded tRNA valine)
- PNPT1 (polyribonucleotide nucleotidyltransferase 1)
- NFU1 (NFU1 iron-sulfur cluster scaffold)
- COX5A (cytochrome c oxidase subunit 5A)
- SLC19A3 (solute carrier family 19 member 3)
- MT-TL1 (mitochondrially encoded tRNA leucine 1 (UUA/G))
- MT-ND1 (mitochondrially encoded NADH dehydrogenase 1)
- ETHE1 (ETHE1 persulfide dioxygenase)
- NDUFAF1 (NADH:ubiquinone oxidoreductase complex assembly factor 1)
- RRM2B (ribonucleotide reductase regulatory TP53 inducible subunit M2B)
- FBXL4 (F-box and leucine rich repeat protein 4)
- NDUFS3 (NADH:ubiquinone oxidoreductase core subunit S3)
- DGUOK (deoxyguanosine kinase)
- NDUFA9 (NADH:ubiquinone oxidoreductase subunit A9)
- COQ6 (coenzyme Q6, monooxygenase)
- COA8 (cytochrome c oxidase assembly factor 8)
- MT-TW (mitochondrially encoded tRNA tryptophan)
- FASTKD2 (FASTK mitochondrial RNA regulator 2)
- MT-TK (mitochondrially encoded tRNA lysine)
- GFM1 (G elongation factor mitochondrial 1)
- NDUFS4 (NADH:ubiquinone oxidoreductase subunit S4)
- UQCC2 (ubiquinol-cytochrome c reductase complex assembly factor 2)
- MT-ND4 (mitochondrially encoded NADH dehydrogenase 4)
- EARS2 (glutamyl-tRNA synthetase 2, mitochondrial)
- COQ2 (coenzyme Q2, polyprenyltransferase)
- COX6B1 (cytochrome c oxidase subunit 6B1)
- COQ9 (coenzyme Q9)
- DLAT (dihydrolipoamide S-acetyltransferase)
- NDUFS2 (NADH:ubiquinone oxidoreductase core subunit S2)
- NDUFB10 (NADH:ubiquinone oxidoreductase subunit B10)
- ECHS1 (enoyl-CoA hydratase, short chain 1)
- PPA2 (inorganic pyrophosphatase 2)
- NDUFA2 (NADH:ubiquinone oxidoreductase subunit A2)
- LIAS (lipoic acid synthetase)
- NDUFAF6 (NADH:ubiquinone oxidoreductase complex assembly factor 6)
- TMEM126B (transmembrane protein 126B)
- NDUFA10 (NADH:ubiquinone oxidoreductase subunit A10)
- NDUFB3 (NADH:ubiquinone oxidoreductase subunit B3)
- LYRM7 (LYR motif containing 7)
- COX20 (cytochrome c oxidase assembly factor COX20)
- TPK1 (thiamin pyrophosphokinase 1)
- UQCRQ (ubiquinol-cytochrome c reductase complex III subunit VII)
- NDUFAF3 (NADH:ubiquinone oxidoreductase complex assembly factor 3)
- TWNK (twinkle mtDNA helicase)
- AIFM1 (apoptosis inducing factor mitochondria associated 1)
- PDHX (pyruvate dehydrogenase complex component X)
- DLD (dihydrolipoamide dehydrogenase)
- MT-CO2 (mitochondrially encoded cytochrome c oxidase II)
- NDUFS8 (NADH:ubiquinone oxidoreductase core subunit S8)
- HIBCH (3-hydroxyisobutyryl-CoA hydrolase)
- NDUFAF4 (NADH:ubiquinone oxidoreductase complex assembly factor 4)
- NDUFS1 (NADH:ubiquinone oxidoreductase core subunit S1)
- TTC19 (tetratricopeptide repeat domain 19)
- NUBPL (NUBP iron-sulfur cluster assembly factor, mitochondrial)
- NDUFB9 (NADH:ubiquinone oxidoreductase subunit B9)
- COQ8B (coenzyme Q8B)
- ELAC2 (elaC ribonuclease Z 2)
- NDUFS6 (NADH:ubiquinone oxidoreductase subunit S6)
- FOXRED1 (FAD dependent oxidoreductase domain containing 1)
- COA7 (cytochrome c oxidase assembly factor 7)
- NDUFA12 (NADH:ubiquinone oxidoreductase subunit A12)
- UQCRC2 (ubiquinol-cytochrome c reductase core protein 2)
- MT-TI (mitochondrially encoded tRNA isoleucine)
- NDUFB11 (NADH:ubiquinone oxidoreductase subunit B11)
- MTFMT (mitochondrial methionyl-tRNA formyltransferase)
- SDHAF1 (succinate dehydrogenase complex assembly factor 1)
- MT-CO3 (mitochondrially encoded cytochrome c oxidase III)
- BCS1L (BCS1 ubiquinol-cytochrome c reductase complex chaperone)
- SERAC1 (serine active site containing 1)
- SLC25A19 (solute carrier family 25 member 19)
- NDUFA1 (NADH:ubiquinone oxidoreductase subunit A1)
- GTPBP3 (GTP binding protein 3, mitochondrial)
- TK2 (thymidine kinase 2)
- TRMU (tRNA mitochondrial 2-thiouridylase)
- NDUFA13 (NADH:ubiquinone oxidoreductase subunit A13)

Further genes annotated to more specific terms (27):
ACADVL, AFG3L2, AMPD1, CPS1, DNA2, DNAJC30, ETFA, ETFB, ETFDH, FXN, MGME1, MT-TF, MT-TH, MT-TP, MT-TS1, MT-TS2, MT-TT, OPA1, PC, PDP1, POLG2, PRICKLE3, RNASEH1, RRM1, SLC25A4,
SPG7, TOP3A

Term: mitochondrial metabolism disease
An inherited metabolic disorder that involves mitochondrial metabolism dysfunction.
Identifier: DOID:700
Synonyms: Mitochondrial Disease; mitochondrial diseases; Mitochondrial Disorder; Mitochondrial Disorders; Mitochondrial Electron Transport Chain Deficiencies; Mitochondrial Respiratory Chain Deficiencies
Parent terms: is a inherited metabolic disorder
Child terms with annotated genes: Bjornstad syndrome (1); coenzyme Q10 deficiency disease (9); deafness-dystonia-optic neuronopathy syndrome (1); combined oxidative phosphorylation deficiency (2); multiple acyl-CoA dehydrogenase deficiency (4); mitochondrial complex I deficiency (42); ethylmalonic encephalopathy (1); mitochondrial DNA depletion syndrome (9); multiple mitochondrial dysfunctions syndrome (2); very long chain acyl-CoA dehydrogenase deficiency (1); mitochondrial complex III deficiency (9); sensory ataxic neuropathy, dysarthria, and ophthalmoparesis (2); GRACILE syndrome (1); Friedreich ataxia (1); pyruvate decarboxylase deficiency (5); pyruvate carboxylase deficiency disease (1); cytochrome-c oxidase deficiency disease (92); Leber hereditary optic neuropathy (13); Mitochondrial Cytopathy (33); carbamoyl phosphate synthetase I deficiency disease (1)
